Set: MP_INCREASED_CIRCULATING_INTERLEUKIN_1_ALPHA_LEVEL
Species: Mus musculus
Database: MSigDB 2026.2.Mm, Mammalian Phenotype Ontology
Description: increase in the amount in the blood of an interleukin-1 subtype that occurs as a membrane-bound pro-protein form that is cleaved by proteases to form a secreted mature form; both membrane-bound and secreted forms of interleukin-1alpha are biologically active
Exact source: MP:0008638

Members (7):
Apex1 Gt(ROSA)26Sor Il10 Il10ra Il1r2 Itln1 Nfkbia
